# migraine without aura

Organism: Homo sapiens
Source: Harmonizome dataset GWASdb SNP-Disease Associations
Set type: disease
Association: gene-disease associations by manual GWAS curation
Measurement: genetic association by data aggregation from genome-wide association and other genetic association studies

A migraine that is characterized by migraine headaches that are not accompanied by an aura. (Human Disease Ontology, DOID_12783)

Genes (19):
- TRPM8 (transient receptor potential cation channel subfamily M member 8)
- LRP1 (LDL receptor related protein 1)
- PHACTR1 (phosphatase and actin regulator 1)
- SUGCT (succinyl-CoA:glutarate-CoA transferase)
- ASTN2 (astrotactin 2)
- WAPL (WAPL cohesin release factor)
- RABGAP1L (RAB GTPase activating protein 1 like)
- HPSE2 (heparanase 2 (inactive))
- CDKN2B-AS1 (CDKN2B and CDKN2A antisense cis and trans regulatory RNA 1)
- NSD1 (nuclear receptor binding SET domain protein 1)
- CTNNA3 (catenin alpha 3)
- ATF7 (activating transcription factor 7)
- TBXAS1 (thromboxane A synthase 1)
- MEF2D (myocyte enhancer factor 2D)
- PRDM16 (PR/SET domain 16)
- SUV39H2 (SUV39H2 histone lysine methyltransferase)
- KCNK5 (potassium two pore domain channel subfamily K member 5)
- FARP1 (FERM, ARH/RhoGEF and pleckstrin domain protein 1)
- TGFB1 (transforming growth factor beta 1)

Link: http://jjwanglab.org/gwasdb/gwasdb2/gwasdb2/go_trait/DOID:12783
